cyclin D2-CDK4 complex (GO:0097129)
Rattus norvegicus, miEAA, GO Annotations indirect mature

microRNAs (4):
rno-miR-16-5p, rno-miR-29a-3p, rno-miR-338-3p, rno-miR-98-5p
